Gene set: GOBP_NEGATIVE_REGULATION_OF_IMMUNE_SYSTEM_PROCESS
Species: Homo sapiens
Database: MSigDB 2026.2.Hs, GO biological process
Description: negative regulation of immune system process
Exact source: GO:0002683

Members (519):
A2M, AARS2, ABHD17A, ABHD8, ACOD1, ADIPOQ, ADTRP, AHR, AKT1, ALOX15, AMBP, ANXA1, APCS, APOA1, APOA2, APOD, APPL1, ARG1, ARG2, ARRB2, ASCL2, ATG12, ATG5, ATM, AURKB,
BANF1, BANK1, BCR, BMP4, BMP5, BPI, BPIFB1, BST2, BTK, BTLA, BTN2A2, BTRC, C1QBP, C1QC, C4BPA, C4BPB, C5, C5AR2, C9orf72, CACTIN, CALCA, CARD8, CARTPT, CBFB, CBL,
CBLB, CCL2, CCL21, CCL25, CCL28, CCL3, CCN3, CCR2, CD160, CD200, CD200R1, CD22, CD274, CD300A, CD300LF, CD33, CD46, CD5, CD55, CD59, CD68, CD69, CD72, CD80, CD84,
CDK6, CDKN2A, CEACAM1, CEBPB, CEP63, CLEC12A, CLEC12B, CLNK, CLU, CNOT7, CNR2, COL3A1, CPTP, CR1, CR1L, CR2, CRK, CRTAM, CSK, CSNK1A1, CST7, CTLA4, CTSG, CUEDC2, CX3CL1,
CX3CR1, CXCL12, DAB2IP, DAPL1, DCST1, DDT, DDX39A, DGKZ, DHX58, DLG5, DNAJA3, DPP4, DRD2, DTX4, DUSP1, DUSP18, DUSP22, DUSP3, EBI3, EIF4E2, EMILIN1, ENPP3, ERBIN, ERFE, EZR,
F2RL1, FADD, FAM120A, FAM3A, FAM76B, FBN1, FBXL2, FBXW7, FCGR2B, FCRL3, FER, FGL1, FGR, FN1, FOXJ1, FOXP3, FSTL3, FURIN, FYN, GAL, GBP1, GCSAM, GDF15, GIGYF2, GLI3,
GLMN, GNAS, GNRH1, GPATCH3, GPER1, GPNMB, GPR108, GPR137, GPR137B, GPR55, GPS2, GRAMD4, GRB2, GREM1, GRN, HAVCR2, HCK, HFE, HLA-A, HLA-B, HLA-DOA, HLA-DOB, HLA-DRB1, HLA-E, HLA-F,
HLA-G, HMGB1, HMOX1, HOXA7, HSPA8, HSPA9, ID2, IFI16, IFNA2, IFNB1, IFNL1, IHH, IL10, IL12A, IL12RB2, IL17D, IL18, IL18BP, IL2, IL27RA, IL31RA, IL33, IL33R, IL4, IL4I1,
IL6ST, ILDR2, INHA, INHBA, INPP5D, INS, IRAK3, IRF1, IRGM, ISG15, ITCH, ITPRIPL1, JAK3, KIR2DL4, KISS1, KISS1R, KLRC1, KLRC4-KLRK1, KLRD1, KLRK1, LAG3, LAMP2, LAPTM5, LAX1, LDLR,
LGALS1, LGALS3, LGALS9, LGALS9B, LGALS9C, LGR4, LILRA2, LILRA4, LILRB1, LILRB2, LILRB3, LILRB4, LOXL3, LPXN, LRCH1, LRFN5, LRRC14, LRRC17, LST1, LTF, LYAR, LYN, LYPLAL1, MAFB, MAPK14,
MAPK3, MARCHF5, MASP1, MC5R, MDK, MEFV, METTL3, MFHAS1, MIA3, MICA, MICOS10-NBL1, MIF, MILR1, MIR105-1, MIR125A, MIR125B1, MIR128-1, MIR130A, MIR140, MIR146A, MIR149, MIR17, MIR181B1, MIR181C, MIR185,
MIR19A, MIR19B1, MIR200B, MIR200C, MIR20A, MIR21, MIR210, MIR221, MIR222, MIR223, MIR24-1, MIR27A, MIR302A, MIR302E, MIR30B, MIR34A, MIR4691, MIR486-1, MIR708, MKRN2, MMP12, MNDA, MUL1, MYC, NBL1,
NCK1, NCKAP1L, NECTIN2, NECTIN4, NFKBIL1, NLRC3, NLRC5, NLRP2B, NLRP4, NLRP6, NLRX1, NMI, NPLOC4, NPY, NPY5R, NR1D1, NR1H2, NR1H3, OAS1, OAS3, OGT, OTOP1, OTUD4, PADI2, PAG1,
PARP1, PARP14, PARP3, PCBP2, PDCD1, PDCD1LG2, PDPK1, PELI2, PHPT1, PIBF1, PIM1, PLA2G2A, PLA2G2D, PLA2G2F, PLA2G5, PLCB1, PLCG1, PLD3, PLK2, POMC, PPARG, PPP6C, PPT1, PRDM16, PRKAR1A,
PRKAR1B, PRKAR2A, PRKAR2B, PRKDC, PRMT5, PRNP, PSMA1, PSMA2, PSMA3, PSMA4, PSMA5, PSMA6, PSMA7, PSMB1, PSMB10, PSMB2, PSMB3, PSMB4, PSMB8, PSMB9, PTGER4, PTPN11, PTPN2, PTPN22, PTPN6,
PTPRC, PTPRJ, PTPRS, PVR, PVRIG, PYDC2, PYDC5, QKI, RAB7B, RAG2, RARA, RC3H1, RC3H2, RHBDF2, RIN3, RIOK3, RIPOR2, RNF115, RNF125, RNF170, RNF39, RPS19, RUNX1, RUNX3, SAMHD1,
SAMSN1, SARM1, SCRIB, SDC4, SEC14L1, SELENOS, SERPINB4, SERPINB9, SERPING1, SFN, SFRP1, SH2D1A, SLA2, SLAMF1, SLAMF8, SLC4A2, SLIT2, SMAD6, SMAD7, SMCR8, SMIM30, SMPDL3A, SMPDL3B, SMURF1, SMURF2,
SOCS1, SOCS5, SOX11, SOX9, SPI1, SPINK5, SPN, SPSB3, SQSTM1, SRC, STAC2, STAP1, STAT2, STAT5A, SUSD4, SYK, SYT11, TAFA3, TAOK3, TAPBPL, TARBP2, TARM1, TAX1BP1, TBX21, TCTA,
TGFB1, TGFB2, TGFB3, THBS1, THY1, TICAM2, TIGIT, TIPE2, TKFC, TLR3, TLR4, TLR6, TMBIM6, TMEM131L, TMEM176A, TMEM176B, TMEM178A, TNF, TNFAIP3, TNFAIP6, TNFRSF13B, TNFRSF14, TNFRSF21, TNFSF18, TNFSF4,
TRAFD1, TREM2, TREX1, TRIB1, TRIM11, TRIM21, TRIM31, TRIM32, TRIM65, TSC22D1, TSC22D3, TSPAN6, TTLL12, TWSG1, TYRO3, TYROBP, UBASH3A, UBQLN1, UFD1, UFL1, USP15, USP18, USP38, USP5, VSIG4,
VSIR, VTCN1, WASL, WDR41, XCL1, YES1, YTHDF2, YTHDF3, YWHAE, YWHAZ, ZBTB7B, ZC3H12A, ZC3H8, ZDHHC12, ZDHHC18, ZFPM1, ZNF675, ZNFX1, ZNRF4
